GO term: preribosome, small subunit precursor
Species: Xenopus laevis
Database: Gene Ontology annotations
Description: A preribosomal complex consisting of 20S pre-rRNA, ribosomal proteins including late-associating small subunit proteins, and associated proteins; a precursor of the eukaryotic cytoplasmic small ribosomal subunit.
Identifier: GO:0030688
Parent terms: is a preribosome
Aspect: cellular component
Evidence codes: IEA electronic annotation

Genes annotated directly: part of, IEA (4):
ftsj3.L, rrp1b.L, rrp1b.S, slx9.L
